GO term: vestibular calyx terminal
Species: Rattus norvegicus
Database: Gene Ontology annotations
Description: The giant, cup-shaped axon terminal of a vestibular afferent neuron, serving as a post-synaptic contact to a type I hair cell.
Identifier: GO:0099096
Parent terms: is a axon terminus
Aspect: cellular component
Evidence codes: ISO sequence orthology

Genes annotated directly (2):
- Calb2 (calbindin 2): located in, ISO
- Syp (synaptophysin): located in, ISO
